Mitochondrial complex V deficiency
Homo sapiens, Enrichr library Rare Diseases GeneRIF ARCHS4 Predictions

Set type: genes associated with a disease
Resource: https://www.ncbi.nlm.nih.gov/gene/about-generif

Genes (200):
MYOM3 SYPL2 PFKM HMX1 FITM1 RYR1 MYH7 MRPS12 C19orf47 MYL1 UCP3 MYOT RPL7P3 ANKRD23 AURKAIP1 CA3 COQ8A EMC6 KLHL41 ACAT1 CASQ1 NDUFS8 MEA1 COX5A ELP5
MYPN AC097523.3 NDUFB10 HSD17B10 HHATL C1QBP GADD45GIP1 SLN HSPBP1 AGL MYBPC1 RP11-302B13.1 UQCRQ STYXL2 SNTA1 MYL3 PACSIN3 ASB11 SYNPO2L PLPP7 ACTA1 MRPL34 NDUFV1 STAC3 CYCS
ASB2 SH3BGR GOT1 MB PPP1R3A FMC1 LRRC14B TRIM54 NKX2-5 LRRC39 CSRP3 MRPS15 CMYA5 PDHA1 MYOZ1 TNNC2 LMOD2 PERM1 CAND2 SCN4A NDUFA9 UQCRFS1 MRPL12 JPH2 TMOD4
PHB1 MYOM1 MYF6 MYOZ3 CKM UQCRC1 LDB3 PDLIM3 MLIP DUSP13B PPDPFL PGM1 SHISA4 NDUFAF8 MYADML2 TCAP TNNT3 AKR1B10P1 ART3 LRRC2 MRPS24 MRPL58 SDHB XIRP2 MRPS7
SGCA TBX1 PSENEN PSMD8 MYH2 NDUFS6 GOT2 FHL3 C10orf71 TNNC1 ASB10 GLRX2 SH2D3A COX6A2 WDR18 HJV MYLK2 ANKRD2 SMTNL2 DHRS7C SMCO1 POPDC3 COX5B CORO6 LRRC20
STRA13 USP13 TRDN TMEM52 RPL27 NAA10 TBC1D7 MYOM2 YIPF7 PPP1R3C ENO3 MACROD1 TNNT1 SMTNL1 FSD2 CLPP TMEM223 MRPS16 TMEM38A SRM ATP5MC1 SLC25A4 KLHL38 ATP5F1A CYC1
ASB15 NDUFAB1 EIF3I NT5C1A LDHD SRL CKMT2 SMYD1 MRPL21 NMRK2 GYS1 MDH2 PGAM2 GAMT VDAC2 HRC PEBP4 NDUFC2 POLD2 SGCG APOBEC2 TNNI2 NDUFB9 ECI1 SMPX
ATP2A1 RPL3L ABRA ADSS1 MRPL41 KLHL31 KBTBD12 ADPRHL1 POP7 ABC7-481722F1.1 TXLNB DNPH1 CACNA1S NRAP SLC25A11 PYGM FBP2 MYBPC2 EIF3K FBXO40 COMTD1 THAP7 AMPD1 DCXR GATD3
